Organism: Homo sapiens
Source: Harmonizome dataset DISEASES Text-mining Gene-Disease Association Evidence Scores
Set type: disease
Association: gene-disease associations from automated text-mining of biomedical literature
Measurement: association by text-mining

Genes (1753):
TNNT2, ACE, TNNI3, CRP, ITGA2B, PLAT, APOB, MB, AMH, PIK3C2A, INS, PLG, COG2, APOA1, LPA, NPPA, MYBPC3, MYH6, NOS3, IL6, SERPINC1, VWF, F3, SERPINE1, F7,
LDB3, SELP, ETV3, PLN, NPPB, SOD2, MYH7, APOE, ALB, KNG1, CETP, TNF, AKT1, GJA1, TPM1, MMP9, F2, DNAH8, ICAM1, LMNA, UBAP1, PON1, HMGCR, GOT2, FABP3,
LPL, REN, CKB, EDN1, CASP3, APOC3, ADRB1, MPO, GPX1, LDLR, PPBP, CAT, GPX5, GPX4, CYP2C19, CSRP3, CKM, PLA2G7, LDHA, GATA4, VCAM1, CKMT1A, AGT, CCL2, MMP2,
CKMT2, CD40LG, APOA2, CKMT1B, PCSK9, SELE, GOT1, SERPINF2, BAX, F5, MTHFR, F2R, VEGFA, IL1B, PAPPA, ITGB3, MGAM, TTN, AGTR1, PLA2G1B, VASP, CD34, TIMP1, CXCL12, PF4,
SMUG1, RYR2, PTGS2, IGF1, DMD, ADM, MYBPC2, TFPI, MYL3, PROM1, IL10, LEP, PPARG, CST3, FGF2, OLR1, MYL2, HBA2, LDHAL6B, TGFB1, PKP2, CD4, HMOX1, F8, DNTT,
MMP1, ATP12A, ATP4A, LCAT, HBA1, APOA5, LDHAL6A, TLR4, SCN5A, TSPO, THBD, SGCD, ABCA1, ATP2A2, MMP3, DECR1, RETN, PPARA, EDNRA, GDF15, LDHB, GP6, F12, ANXA5, FN1,
SCARB1, NR3C2, ACTC1, STAT3, ADRB2, SIX4, KIF6, CD79A, ADCY2, PGF, PRRC2A, CASQ2, KDR, USF1, PPIG, LDHC, HIF1A, PROS1, LAMP2, HP, HPR, DLL1, HTRA2, HLA-DOB, PYGB,
PYGL, HSPD1, ITGAM, CTF1, IRF6, CD36, LGALS2, PRKAG2, SULT4A1, CXCL8, CASQ1, JPH2, ANGPT1, POU2F3, PYGM, DSP, ITGA2, FGF1, ALDH2, ACE2, MLX, PON2, CXADR, JUN, PDE5A,
SLC8A1, CMA1, SPP1, HSPA4, RBM20, IL18, HMGB1, NPR1, GGT1, MEF2A, NPPC, ESR1, PLAU, CAV3, VCL, CHD1L, GUCY2C, SCAI, POMC, ALOX5AP, IGLV2-8, DSG2, TAFAZZIN, CP, TXN,
THBS4, TF, CDH5, IGLV2-14, EFS, PTGIR, PTGS1, SHBG, KMT2A, DSE, TNFRSF11B, JUP, GCG, GSR, FTH1, CPB2, PER2, LATS2, CS, CD68, MEF2C, CA5B, LIPC, F9, FTL,
TMSB4X, TTR, TIMP4, SAA1, PARP1, SCO2, BBS2, FGB, ADORA1, TBXAS1, PER1, NOS2, TAC1, F10, GAPDH, MME, TIMP2, EMD, GRK2, PSMA6, PHACTR1, GJA4, PTPN11, CYBA, MPIG6B,
TNC, MYOZ2, GNB3, MGP, DPP4, CD40, ERAS, NPY, APOA4, C5AR1, TPTE, KCNJ13, PSRC1, GP1BA, UBR5, CYP11B2, MYDGF, CALM1, AAAS, RYR1, CCR2, CELSR2, MTTP, KCNJ8, SELL,
LDLRAP1, MAPK14, GHRL, CREM, GAA, IL1RN, CRYAB, LTA, TXNL4B, GLB1, GLA, BTN2A1, CD1C, MMP14, PTH, TBXA2R, ELP1, MYOM2, SCARB2, HCN4, AVP, TLR2, SORT1, ALMS1, MLC1,
EXTL1, PPIF, ZNF667, TERF2, CCN2, PNMA2, CALCA, NCR3, KCNJ11, SELPLG, GSTA4, CARD17P, ESAM, GSTA1, CCR5, PCLAF, CALM3, CALM2, GAP43, GSTA3, GSTA2, TPM3, SOD3, MYOCD, ALPL,
IL2, GSK3B, SRF, FLT1, ALPP, KCNA4, MIF, GOLPH3, ALPG, FBXL20, APEH, PLTP, PLA2G2A, THUMPD1, FPGT, MMP8, JAK2, NKX2-5, ABCC9, CTSD, UTS2, SMAD2, MBTPS1, TNNI1, BCL2,
SEBOX, ARL6IP5, APOH, DSC2, LCN2, PLA2G10, FBL, TNFRSF1A, GPANK1, NGF, CBS, PON3, PROCR, PTGIS, TRIP12, MAPK3, INTS11, CYP2C9, FXN, SIRT1, FBXO42, MDH1, NT5E, ITGB1BP2, MYPN,
FHL1, MDH2, HSPA1A, MTOR, SHC2, TXNL1, HBD, PTCRA, CAST, CADM1, CXCL16, BRAP, BCL2L1, FBLL1, CLEC2B, FGA, FOS, FASLG, ELANE, BNIP3, ZNF627, THY1, TAS2R50, RAMP2, LIPG,
HAND2, IDH2, F13A1, EPO, NOTCH1, APLNR, LST1, TMEM70, PER3, PRF1, CLEC3A, NONO, IL1A, ACTG1, TGM4, NDUFS4, CRIP3, TCAP, FOXP3, PRIMA1, ACTB, CYP3A4, P2RY12, LCK, RNASEH2A,
CAV1, COG1, ADD1, IGLV3-9, AIRE, ATP1A1, ANKRD1, CD63, BMS1, MYL12B, CLEC10A, ALOX5, CD59, ADAMTS13, AGER, TNFRSF1B, CTH, COL1A2, IL33, BDKRB2, LGALS3, CASP9, ABO, LARS1, FUT2,
KHK, NOX4, MYEF2, EPHA4, NUTM1, FABP2, GRB2, MCAM, COX5A, SPIC, CTNS, BECN1, HBB, C3, NFKBIA, ILK, CDKN2B, MTHFD1L, TH, MMP7, DNM2, TRPV1, VEGFB, TIMP3, LOX,
STAT1, HPSE2, S100A1, SRC, KLK1, TNFSF4, ADA, TP53, SULT2A1, GJC1, FGG, ADAMTS1, SPINK5, OR13G1, ADRA1D, MIB2, MYLK, NFKBIL1, SAA2, GET4, SMAD3, CASP8, ADRB3, DNASE1, CPN1,
HAND1, ADIPOR1, AHSG, NAMPT, SLC25A4, CACTIN, ACADS, AIFM1, HFE, AHR, GRN, FADS2, ZBTB48, CDH2, FDPS, KCNJ2, OPN3, CCL13, TFAM, ENPP1, SIRPA, COL18A1, PPP1R12A, BSG, SAMD11,
TCF21, KIF2C, ANGPT2, RAMP3, KCNQ1, MAEA, ESR2, CA3, GJA5, THBS1, AMPD1, ADO, EPHX2, OR10T2, ABCG5, SLC25A6, HSPB7, ACSL1, MYL12A, IL17A, CCL5, EIF2AK3, LRP8, CILP2, SERPINA5,
CYP2J2, UCP2, CSF2, WDR12, GUSB, PIK3CG, MYH15, ACAP3, MAPT, EDA, PPT1, GCLM, CALCRL, FADS1, MYD88, AMY2A, CXCL10, GNB1, SPARC, ABCB1, HLA-C, GNAQ, MAD2L2, TBX5, OR10K2,
PPP3CB, JKAMP, ATP2C1, NEBL, MIA3, CYGB, S100B, SERPIND1, CYP7A1, MMP13, CCL3, TFG, CTSB, IGFBP3, FAT1, ATIC, SPSB1, HGF, PPARD, NDUFS7, MMP12, KLKB1, THBS2, BDKRB1, PCNA,
CD44, DDIT3, UCN, WAPL, CSN1S1, S100A9, HLA-A, ANG, DTNA, CR1, PFKM, SGCB, TRIB1, UCP3, PDYN, DSC3, CX3CR1, LRSAM1, KCNAB2, NRG1, KIF1B, FDFT1, CXCR4, HRAS, IL6R,
TNFRSF4, EPOR, VAMP8, RAMP1, ABCC8, MEGF6, OBSCN, GCLC, FHOD3, SCGB1D2, KCNH2, AGL, PLIN1, APOC2, CHRM2, GLP1R, ADORA3, RRM2, AK1, MYL11, MIR21, CD55, LPAL2, DNAJC19, IGFBP1,
MLYCD, ADRA1B, GLS, NAP1L2, CXCL9, RALGDS, FGF4, THAP5, SERPINA4, NPR3, PRAC1, NCBP1, PTGDS, KRT3, HLA-DQB1, RAC3, IGLV5-48, IL4, NSD2, ACTN2, MET, IL2RA, CNR1, RAC1, USO1,
CSF3, SOAT1, NR1H4, HES2, OR4F29, FBLIM1, AMD1, COX15, KCNA5, ADRA1A, KLK3, MTARC1, ATP11A, ADH1B, PROKR1, MON2, P2RX1, BCHE, OR10A4, CEL, FRMPD1, ACADVL, CREB1, ENTPD1, RBP4,
IGLL5, GSTM2, C1QTNF12, DAXX, FBXO2, ADAMTS7, P2RY1, ECE1, ADIPOR2, SGCA, ARRB1, LRRC10, ACP3, SERPING1, TBPL1, CD151, VKORC1, FHL2, INA, SERPINA6, BAG3, APOC1, SMAD7, EGLN3, TLR3,
PBX4, XIAP, HLA-DMA, FGD1, PALLD, ARHGEF16, AKR1B1, CCNA2, TNNT1, PNPLA2, TMEM43, IFNA6, SDC4, RPS6KB1, CD163, CA2, TRIM63, PCSK7, NANP, HSPA8, FSTL1, ITGA4, LEPR, PLA2G12A, FXYD1,
SCD, GLS2, PTEN, CCR1, MAPK8, EXOSC4, DCPS, ANXA6, KCNIP2, SLC17A5, DOLK, SACS, CALR, NFATC4, MAP3K5, G6PD, MTR, FGF21, MBL2, PIDD1, EGR1, RER1, PTP4A1, APOC4, SLC6A2,
ACOT7, MAPKAPK2, TBX20, SST, TNFRSF14, MACO1, SREBF2, PSMC6, OGDH, DCN, RGS18, NES, HADHA, ADORA2B, CFD, PTGES, SRI, BRINP3, C4A, CFAP74, FIP1L1, PTH1R, PKLR, MMD, KCNE2,
IDH1, HCN2, SHOC2, SAR1A, S100A8, CD3D, SLC9A1, SLC6A15, RAP2B, DAND5, S1PR3, CAMK2B, GSTT4, TAGLN, GSTT1, B2M, RAB1B, HRG, PRSS21, CTSC, SERPINB6, DDAH2, ARG1, DNASE2B, EDN2,
BGN, CHD1, KCNE1, RRM1, OR10R2, TOR2A, MYBPHL, PPAN, CAMK2G, ATP6V1G2, ABCG8, PRAMEF20, DGKZ, CD1D, ADRA2C, C16orf82, IL31RA, MYH11, ARF3, PITX1, ACTA1, WASH7P, PATE1, CD69, ABCC6,
COQ9, MYH7B, BMP2, SIX5, NR3C1, THPO, DBH, SLC25A20, LYZ, WASHC1, CYP4F2, PPIA, NANOG, DAG1, WASH6P, CTSL, DBT, NFAT5, SCNN1D, PRDX3, FTO, DDAH1, ALOX15, RPIA, NAT10,
MYOM1, ADH1A, OR10K1, NPS, LIG3, IRS1, FOXG1, SLC25A3, HDAC9, GSTM1, EED, MEN1, CD86, CYP1A2, LXN, CHD3, SH2B3, CHGA, ACO2, GHSR, WASF3, PTMS, NEXN, ATP10D, PDE4D,
TUBGCP4, ITGAL, COA5, ISM2, ISL1, RCAN1, PTPN3, IARS1, ADAM17, FOXO1, MIR146A, RHOA, IRX4, COLQ, NPC1L1, COQ4, SARDH, CLCN6, NLE1, TAB1, COL3A1, CTSS, TRDN, TBX21, GATAD1,
TES, FGF23, CTLA4, BMP10, ILF3, HLA-DRB1, FOXJ2, PPARGC1B, HDAC5, IRX2-DT, EDN3, MYLK4, TDRD10, COA6, COMMD4, BAD, PDGFB, TLR8, CCDC27, ATP5PF, MAPK1IP1L, NALF2, BCL2L11, PDGFC, TFB2M,
CXCR2, UCN2, CCL7, HSP90AA1, CTSG, DES, BMP2K, ITGB2, HGS, TNFRSF12A, CDK11A, MAP9, P2RX3, STXBP5, TNFRSF25, PTGDR, SCO1, LTA4H, HRC, HLA-B, XDH, PKM, AGTR2, FLNA, FOXD3,
SOCS3, SYT1, PXDN, TLL1, S1PR2, KCNMA1, MRS2, TXNIP, MAP4, MRC1, EEF1A2, PIK3CB, NLRP3, DRC11, C12orf43, RRP12, SENP2, FAM174A, MAK16, DYNLL1, LAG3, ATF6, INSR, CLPS, EPHA6,
APOM, CACNA1C, DNAJC16, COL1A1, CABIN1, SPRED1, OCM2, CYP2C8, BDNF, CSN3, DNM1L, ZFHX3, NVL, BLVRA, SCN3B, FKRP, CAVIN4, ABCG1, SECISBP2, TBX15, PDLIM3, IFNA1, EXT1, GH1, LIMS2,
AQP7, SLC71A1, CD2BP2, SDC1, CEP104, C1QTNF9, MIR210, CRH, MARCHF11, RAVER1, MRPL51, SLC6A4, ROCK1P1, CD80, PCOLCE, WRAP73, WDFY2, HPGDS, RIPK1, CX3CL1, ZBTB17, UAP1, CHIA, GSN, ADCY6,
ZFYVE9, HEY1, APEX2, NR1I2, SOS1, ALDH4A1, PDSS1, IL18BP, NPTXR, ASIC3, HNF1A, LPCAT3, ARL15, CIITA, JAG1, PLA2G5, CYSLTR2, GLRX, OSM, NOX1, ABCG2, NFKB1, ABRAXAS2, BAZ2B, ST6GALNAC4,
SLC35E2B, FUT4, PGRMC1, RPS6, AFG2A, NFE2L2, CES1, DPF2, SLC2A1, ERBB4, FADS3, ADM2, CLU, AKR7A3, PPARGC1A, RIPK4, F13B, RERE, CYP2D6, GGT2P, NACAD, HSF1, TRIM37, LIMS3, CCL4,
SPRY1, DMGDH, MAP2K1, IL12RB1, OPRK1, SELENBP1, ARRB2, TBX1, TYW3, MARS1, ROCK1, MCAT, COMT, MAVS, BMP1, RRS1, MASP2, TRPC4, APOBR, CFH, OLFML3, CAVIN2, RAPGEF3, NAA50, CAV2,
MYOZ1, LRPAP1, GORASP2, TOP3A, HLA-DRA, MC4R, CDH4, SLC36A3, CYP2E1, YARS1, DVL1, IGLV9-49, EXTL3, HNRNPUL1, HACD1, F2RL3, NCAM1, PDCD4, EIF1AY, TRPC3, SERP1, CLOCK, SAMD4B, FPR1, CYP2D7,
MIA, GNA15, ANXA2, F2RL1, CD93, KCNJ12, FABP4, APCS, ATP1A1-AS1, SREBF1, MT-ATP8, TFRC, SCN4A, CAND2, NDUFV2, PSME4, TBCE, CLEC16A, MON1A, DAB2IP, IGLV3-10, ADRA2B, SEZ6L, LPGAT1, PDZK1,
FKBP1A, EPHA2, ZDHHC23, IRF3, MACF1, CD276, ANGEL1, CLEC3B, GZMM, SLC9A6, DIABLO, SPAG9, PHF12, MIR186, FCGR2A, WIPF2, CELA2A, IVD, NTS, LUM, TRIM72, COQ6, CCDC85B, NR1H3, SLC22A3,
AKAP5, CDIPT, INSIG2, NKX6-2, PLGLB1, ADIPOQ, FANCB, PEAR1, LARP6, INIP, ECHDC3, PTAFR, DNAJC5B, FGFR1, ELSPBP1, AP1G2, NADK, IKBKB, NDUFS2, KIF9, CERS5, CKLF, ERH, TLN1, FBN1,
SERPINB1, LAP3, HAMP, GNA11, MID2, MIR133B, REL, PDGFRA, PDE4A, UBE2Z, SELENOS, AGPAT2, POSTN, UFM1, FSTL4, RXRA, ENPEP, IGF1R, NOL9, MAP2, NDUFB5, NDUFB10, OPA1, EEF1A1, FMN1,
MIR223, SURF1, NOS1, GNLY, GDA, AR, CLCN1, CUX2, RNASE3, TNFSF8, CD70, TNFSF9, MYBPC1, IRF2BPL, B3GAT1, LARGE2, PMM2, CALR3, SGCG, IFNA13, BNIP3L, SCX, EPX, MYOT, IL5,
NTSR1, GPAA1, COX10, BSCL2, FHOD1, LAMA2, MYH2, POMT2, AARS2, PDCD1, SLC2A12, FGF9, TSFM, DPP6, ARHGEF4, ISM1, UNC45B, EYA4, CHM, CELF2, LMOD2, IFNA5, PRKD1, IDS, JPH1,
FTMT, RHOU, AKAP1, OCM, SSNA1, MLIP, IL17D, NPTX2, NDUFAF1, ETV6, DNAJA3, PPP2R5A, LCLAT1, COQ8B, LMOD1, MTO1, CCL18, SLC22A5, OAT, RBMXL2, IARS2, MYH8, CD27, FOXD4, ALPK3,
ZNF80, SOCS1, COX7A2, FMN2, AGK, MRPS22, PGM1, MYO6, COQ2, TNNC1, MSTN, PDE4DIP, MYH3, UTRN, ANKRD2, HLA-DQA1, SRSF2, MAP2K2, ELAVL2, VPREB1, ARF1, HLA-DQA2, CEBPD, LIMS1, EOMES,
TMOD2, TIMM17A, PIGY, HADHB, SPTAN1, CAMK2D, RHOJ, BTNL9, ALG12, ACTN1, ACAD9, CSRP2, MYL9, CTNNA2, XYLT1, YWHAH, RRAGB, IMMT, GZMA, FKTN, COX7A1, TNXB, LGALS9, TNXA, KCNE4,
YIPF1, FZR1, COX17, TFB1M, PLAC8, MINDY3, LAMB4, HDLBP, XK, NR0B1, ANO5, CPLX4, IKBKG, HMX2, HLA-DQB3, SOAT2, GPR50, PPP1R1A, SYNE1, MYBPH, OBSL1, KCNJ14, CACNA1S, ATG14, TRAPPC9,
FKBP1B, KCNH1, RPS15A, CLK1, KCNE5, NPL, TEAD2, IRX5, TXNRD2, MOGAT1, ZSCAN1, UBE2G1, RANBP17, CMC4, TGFB3, AK7, PHC1, NDUFV1, IGLV1-50, DMPK, CTNNA1, SDS, HTR4, PRB2, MYO1C,
IFNA2, MPI, OR5K2, TPM2, SDHA, MRGPRE, NDUFA5, UNC5D, RCE1, TBCD, ZYX, ESRRG, OPA3, MZF1, DTNB, AKAP9, DIO3, FGF16, SDHAF1, PRKCA, ALG6, ZNF354B, TMOD1, RBMY1A1, IPO5,
TNNI2, SNTA1, SLC27A1, STRN, RTN4, RYR3, H2AC20, H2AC18, H2AC19, PRL, IGHMBP2, LMNB1, BNIP2, MRTFA, COX6A2, TMPO, PATJ, MAS1, NCOA6, DYSF, SLN, TNNT3, NOXA1, RANGRF, CCR7,
KCNK1, SIX6, CTNNAL1, MYO1E, MFN1, MYL6, IFNB1, MYH1, RANBP3, IFIH1, FOXRED1, MMUT, MYO15A, CD58, MFAP5, LBR, PCMT1, ERBB2, GPR148, RAB10, PCYT1A, DR1, AK6, FBRS, STAT4,
STING1, SLC6A1, SEMA4A, CCNE2, DYNC1LI1, IRAK1, TMPRSS15, CD8A, COX6A1, DNAJC5, LSR, TREX1, OPCML, RIGI, PSMB10, QDPR, JMY, RAG2, PHGDH, NTM, RPS20, LY6E, IRF9, NELFCD, HADH,
ICOSLG, HMOX2, TFAP2A, EDEM1, PTPN12, RPSA, RBMS1, PTPRD, HLA-E, AIF1, COX8A, DNAJB9, GREM2, RAG1, PVR, NID1, DRD2, DLD, DMBX1, AP1M2, HTN3, YARS2, DUOX1, COX11, ITGA8,
ERN1, TLR9, DUOX2, TYK2, TK2, TPI1, IRF1, IRF7, AP2M1, GAN, TMOD4, RING1, TDP2, NEFM, MAPK8IP1, FLNC, HES5, ATP6V0A2, LEF1, EIF2S1, TP53BP2, TP63, TFEB, ZC3H12A, PUS1,
TRAC, STRADA, MAP2K7, PIP5K1B, VPS72, SLC7A4, NFKBIE, PFDN4, VPS11, SLC3A2, FBXL15, MUC4, ZNF148, FBXO17, HACL2, GYG1, IGHV1-2, PSEN2, HRH1, ARSI, GATA3, CLMP, STAT2, CD83, PRODH,
KLF11, HCN1, CD19, GJB6, CLC, TRIM21, PCBP2, RPS4Y1, ARR3, KCNJ4, PDSS2, EIF4B, LAMA4, SCN2B, HOPX, ASXL2, CSNK2B, RPS6KA1, CISH, AK2, GDI2, SP8, RPTOR, ESRRA, CDX2,
PLXNB1, CLIC2, ATP6AP1, CAVIN1, HTR2B, PSMA2, CCNE1, CHURC1, NTF4, KRT9, DNASE1L3, NMS, XYLT2, MDM4, CHD4, RNF112, CCNI, MFN2, IL17RA, DHX15, DNASE2, ACSL3, KALRN, GYS1, DDX3Y,
HDAC2, EIF4G1, HCCS, DNA2, EIF4A2, IL27, KCNJ5, CELF1, CXCR3, TRPM3, GYPC, VIL1, WAS, IL22, ADAM23, STC1, GPR135, ACSS2, EXOC2, H1-1, IFNGR1, SPEG, VPS13A, RASA1, TMBIM1,
LAMB2, PLA2G6, AMBP, BORA, NDUFS3, SORBS1, IL21, KLHL17, HBEGF, SRY, USP9Y, ESRP1, BET1, LAMB1, GAS6, CILK1, ATP5PO, PPP3R1, WDR5, TMPRSS13, C1R, KCNE3, DCD, ZNF208, CARTPT,
DLEC1, KCNMB1, PLCL1, AKAP10, CTRL, MYOG, USP5, P2RX4, BIN3, MDK, CHRFAM7A, FRG2B, CYFIP2, HDAC3, ITPR1, AARD, PDLIM5, KL, PARP15, ARHGAP30, CNOT1, DDX3X, SMC1A, PDHA1, ADM5,
CTNNA3, RELA, FBN2

Gene list: cardiomyopathy
A group of diseases in which the dominant feature is the involvement of the CARDIAC MUSCLE itself. Cardiomyopathies are classified according to their predominant pathophysiological features (DILATED CARDIOMYOPATHY; HYPERTROPHIC CARDIOMYOPATHY; RESTRICTIVE CARDIOMYOPATHY) or their etiological/pathological factors (CARDIOMYOPATHY, ALCOHOLIC; ENDOCARDIAL FIBROELASTOSIS).. A disease of the heart muscle or myocardium proper. Cardiomyopathies may be classified as either primary or secondary, on the basis of etiology, or on the pathophysiology of the lesion: hypertrophic, dilated, or restrictive. (Experimental Factor Ontology, EFO_0000318)
